Relations of Homo sapiens CCKAR in MSigDB transcription factor motif sets, through Pathway Commons

CCKAR has its expression controlled by GTF2A1; GTF2A2; MSX1; TCF3; ZEB1.